# inositol hexakisphosphate kinase activity

Organism: Nakaseomyces glabratus CBS 138
Source: Gene Ontology annotations
Aspect: molecular function
Evidence codes: IEA electronic annotation

Catalysis of the reaction: ATP + 1D-myo-inositol hexakisphosphate = ADP + diphospho-1D-myo-inositol-pentakisphosphate. The isomeric configuration of diphospho-1D-myo-inositol-pentakisphosphate (PP-IP5) is unknown.

Genes annotated directly (1):
- VIP1 (inositol polyphosphate kinase VIP1): enables, IEA

Identifier: GO:0000828
Synonyms: IP6 kinase
Parent terms: is a phosphotransferase activity, phosphate group as acceptor; is a inositol phosphate kinase activity
